# regulation of meiosis I

Organism: Caenorhabditis elegans
Source: Gene Ontology annotations
Aspect: biological process
Evidence codes: IMP mutant phenotype

Any process that modulates the rate, frequency, or extent of meiosis I, a cell cycle process comprising the steps by which a cell progresses through the first phase of meiosis, in which cells divide and homologous chromosomes are paired and segregated from each other, producing two daughter cells.

Genes annotated directly (2):
- kin-18 (Serine/threonine-protein kinase SULU): involved in, IMP PMID:26510792
- plk-2 (Serine/threonine-protein kinase plk-2): involved in, IMP PMID:22018921; IMP PMID:22018922

Further genes annotated to more specific terms (4):
atx-2, gld-2, gld-3, nmad-1

Identifier: GO:0060631
Parent terms: is a regulation of meiotic nuclear division
Regulates: regulates meiosis I
Child terms with annotated genes: positive regulation of meiosis I (4)
